Organism: Danio rerio
Source: Gene Ontology annotations
Aspect: biological process
Evidence codes: IDA direct assay; IEP expression pattern; IMP mutant phenotype

Genes annotated directly (3):
- hsd11b2 (hydroxysteroid 11-beta dehydrogenase 2): acts upstream of or within, IDA PMID:23349977; IMP PMID:34830405
- mc2r (melanocortin 2 receptor): acts upstream of or within, IEP PMID:25748166
- bdnf (brain derived neurotrophic factor): acts upstream of or within, IEP PMID:25748166

Further genes annotated to more specific terms (9):
- dhcr7 (7-dehydrocholesterol reductase)
- fcsk (fucose kinase)
- lrrtm4l1 (leucine rich repeat transmembrane neuronal 4 like 1)
- oxt (oxytocin)
- oxtra (oxytocin receptor a)
- oxtrb (oxytocin receptor b)
- tanc2b (tetratricopeptide repeat, ankyrin repeat and coiled-coil containing 2b)
- tmem45b (transmembrane protein 45B)
- znf536 (zinc finger protein 536)

GO term: multicellular organismal response to stress
Any process that results in a change in state or activity of a multicellular organism (in terms of movement, secretion, enzyme production, gene expression, etc.) as a result of a stimulus indicating the organism is under stress. The stress is usually, but not necessarily, exogenous (e.g. temperature, humidity, ionizing radiation).
Identifier: GO:0033555
Parent terms: is a response to stress; is a multicellular organismal process
Child terms with annotated genes: fear response (8); response to pain (1)
